# GO0043620 regulation of dna dependent transcription in response to stress

Organism: Homo sapiens
Source: miEAA, miRWalk GO mature

microRNAs (18):
hsa-miR-125b-5p hsa-miR-128-3p hsa-miR-1296-5p hsa-miR-16-5p hsa-miR-193b-3p hsa-miR-21-5p hsa-miR-22-5p hsa-miR-26b-5p hsa-miR-29a-3p hsa-miR-320a-3p hsa-miR-335-5p hsa-miR-342-5p hsa-miR-34a-5p hsa-miR-423-5p hsa-miR-503-5p hsa-miR-615-3p hsa-miR-877-3p hsa-miR-96-5p
